Gene list: GOBP_PROTEIN_KINASE_C_SIGNALING
Species: Mus musculus
Database: MSigDB 2026.2.Mm, GO biological process
Description: protein kinase C signaling
Exact source: GO:0070528

Members (9):
- Hspb1 (heat shock protein family B (small) member 1)
- Akap12 (A kinase anchor protein 12)
- Prkca (protein kinase C, alpha)
- Slc26a6 (solute carrier family 26, member 6)
- Prkcd (protein kinase C, delta)
- Cd40 (CD40 antigen)
- Egfr (epidermal growth factor receptor)
- Dgkq (diacylglycerol kinase, theta)
- Prkcb (protein kinase C, beta)
